Organism: Homo sapiens
Source: Enrichr library Virus-Host PPI P-HIPSTer 2020
Set type: human proteins that interact, or are predicted to interact, with a virus or viral protein
Resource: http://phipster.org/

Genes (16):
APP, ATM, B2M, BRCA1, DUT, EP300, ERVK-9, FN1, ITGA4, LILRB1, NPM1, RAD23B, SQSTM1, SUMO2, TP53, VCAM1

Gene set: Orf virus ORF007 dUTPase
